Gene set: MP_DILATED_SARCOPLASMIC_RETICULUM
Species: Mus musculus
Database: MSigDB 2026.2.Mm, Mammalian Phenotype Ontology
Description: the luminal space of the sarcoplasmic reticulum is increased in volume or area, usually with an increase of contained fluid
Exact source: MP:0004089

Members (9):
- Cisd2 (CDGSH iron sulfur domain 2)
- Col6a3 (collagen, type VI, alpha 3)
- Mtmr14 (myotubularin related protein 14)
- Klhl31 (kelch-like 31)
- Dmd (dystrophin, muscular dystrophy)
- Mto1 (mitochondrial tRNA translation optimization 1)
- Cacna1s (calcium channel, voltage-dependent, L type, alpha 1S subunit)
- Cmya5 (cardiomyopathy associated 5)
- Dmpk (dystrophia myotonica-protein kinase)
